Organism: Aspergillus nidulans FGSC A4
Source: Gene Ontology annotations
Aspect: biological process
Evidence codes: IBA biological aspect of ancestor; IEA electronic annotation

Genes annotated directly (5):
- ANIA_03916 (glycerol kinase): involved in, IBA
- AN0408: involved in, IEA
- ANIA_01263 (adenosylhomocysteinase): involved in, IEA
- ANIA_01713 (putative Patatin family phospholipase): involved in, IEA
- ANIA_05589 (protein gcnA): involved in, IBA

Further genes annotated to more specific terms (12):
- ANIA_00802 (phosphatidate phosphatase PAH1)
- ANIA_03276 (SDR family oxidoreductase)
- ANIA_04992 (phospholipid:diacylglycerol acyltransferase)
- ANIA_05379 (SDR family oxidoreductase)
- ANIA_06159 (putative diacylglycerol O-acyltransferase (DgaT))
- ANIA_06433 (Diacylglycerol acyltransferase family)
- ANIA_06621 (alpha/beta hydrolase)
- ANIA_06950 (uncharacterized protein)
- ANIA_07403 (alpha/beta hydrolase)
- ANIA_10805 (putative lipase)
- ANIA_10875 (SDR family oxidoreductase)
- ANIA_11072 (diacylglycerol acyltransferase type 2A)

GO term: triglyceride metabolic process
The chemical reactions and pathways involving triglyceride, any triester of glycerol. The three fatty acid residues may all be the same or differ in any permutation. Triglycerides are important components of plant oils, animal fats and animal plasma lipoproteins.
Identifier: GO:0006641
Synonyms: triacylglycerol metabolic process; triacylglycerol metabolism; triglyceride metabolism
Parent terms: is a acylglycerol metabolic process
Child terms with annotated genes: triglyceride mobilization (1); triglyceride biosynthetic process (5); triglyceride catabolic process (7)
